MP_MUSCLE_HYPOPLASIA
Mus musculus, MSigDB 2026.2.Mm, Mammalian Phenotype Ontology

decrease in the number of normal cells in normal arrangement in the muscle, typically resulting in decreased size

Exact source: MP:0000734

Members (14):
- Cacna2d2 (calcium channel, voltage-dependent, alpha 2/delta subunit 2)
- Fgfrl1 (fibroblast growth factor receptor-like 1)
- Gab1 (growth factor receptor bound protein 2-associated protein 1)
- Hnrnpa1 (heterogeneous nuclear ribonucleoprotein A1)
- Igf1 (insulin-like growth factor 1)
- Igf1r (insulin-like growth factor I receptor)
- Met (met proto-oncogene, receptor tyrosine kinase)
- Myog (myogenin)
- Nf1 (neurofibromin 1)
- Pitx1 (paired-like homeodomain transcription factor 1)
- Samd4 (sterile alpha motif domain containing 4)
- Six1 (sine oculis-related homeobox 1)
- Ski (ski proto-oncogene)
- Tgfa (transforming growth factor alpha)
